# M5b Acute differentiated monocytic leukemia

Organism: Homo sapiens
Source: DisGeNET, all sources
Class: Neoplastic Process

Score 0.1 to 0.3 (1):
- KMT2A (lysine methyltransferase 2A)

Score below 0.1, mostly text-mined (121):
KAT6A FANCB TNF FLT3 IL1B RUNX1 CD34 DNMT3A ETS1 NME1 NPM1 NUP98 VCAM1 CAB39L ACR AMFR APOA1 BCL2L1 CALM1 CALM2 CALM3 CASP1 CD36 CEBPA CIRBP
CREBBP CSF1 CSF1R CSF2 CSF3 CYBB DLD EGR1 EP300 ERG F3 FABP4 FOS GATA1 HLA-A HLA-DMB HMGB1 HOXA9 HOXC5 ICAM1 IDH1 IL2RA IL6 CXCL8 ITGAM
ITGB2 JARID2 KIT LEP MLLT3 MLLT6 MPP1 MYO1F MUC1 MYH11 NONO P4HB ABCB1 PIK3CA PIK3CB PIK3CD PIK3CG PLA2G4A PLG PPARG PRKAA1 PRKAA2 PRKAB1 PSMD12 PTPN11
RARA RELA RORA S100A9 CX3CL1 FSCN1 SYT1 TFRC TGFB1 THBD TLR4 TNFRSF1A TOP1 TXN VDR WT1 MLLT10 ELL PICALM PIK3R3 SOCS1 BCL10 SNAP91 ABI1 SEPTIN9
POLG2 ARHGAP26 SEPTIN6 TBC1D9 MACROD1 ERVW-1 GORASP1 WNK1 PHF6 SYVN1 DERL3 SIRPA H3P44 MALAT1 MIRLET7B MIR132 MIR146A MIR155 MIR21 MIR223 ALL1

UMLS: C1318544
